Organism: Danio rerio
Source: Alliance of Genome Resources curated wild-type expression
Aspect: zebrafish anatomy

Genes expressed here (1):
- myhz1.1 (myosin, heavy polypeptide 1.1, skeletal muscle): (Larval:Protruding-mouth, RNA in situ) PMID:24523292; (Hatching:Pec-fin, RNA in situ) PMID:24523292

Further genes annotated to more specific terms (1):
- plce1 (phospholipase C, epsilon 1)

Structure: somite 22
Undifferentiated mesodermal component of early tail segment 22 or metamere, derived from paraxial mesoderm; forms the myotome, sclerotome and perhaps dermatome.
Identifier: ZFA:0000978
Parent terms: is a somite
Child terms with annotated genes: muscle pioneer somite 22 (1)
